Organism: Candida albicans SC5314
Source: Candida Genome Database phenotype annotations

Genes whose perturbation gives this phenotype (1):
- PBS2 (mitogen-activated protein kinase kinase): null, homozygous diploid, classical genetics, decreased growth and defects in cell separation, Hog1p phosphorylation, and glycerol accumulation PMID:15817773

Further genes annotated to more specific terms (11):
- ECM33 (Ecm33p)
- TPD3 (protein phosphatase 2A structural subunit)
- ERG2 (C-8 sterol isomerase)
- PHO4 (phosphate-sensing transcription factor)
- SRR1 (Srr1p)
- SPT20 (Spt20p)
- HOG1 (mitogen-activated protein kinase)
- YDJ1 (type I HSP40 co-chaperone)
- GIS2 (mRNA-binding translational activator)
- ERG24 (delta(14)-sterol reductase)
- RPS4A (40S ribosomal protein eS4)

Phenotype: hyperosmotic stress resistance: decreased
The level of resistance to high osmolarity.
Child terms with annotated genes: hyperosmotic stress resistance: decreased (sodium chloride) (9); hyperosmotic stress resistance: decreased (glucitol) (3); hyperosmotic stress resistance: decreased (potassium chloride) (2)
